thiosulfate transport
Escherichia coli K-12, Gene Ontology annotations

The directed movement of thiosulfate into, out of or within a cell, or between cells, by means of some agent such as a transporter or pore.

Identifier: GO:0015709
Synonyms: thiosulphate transport
Parent terms: is a inorganic anion transport; is a sulfur compound transport
Aspect: biological process
Evidence codes: IMP mutant phenotype; NAS non-traceable author statement

Genes annotated directly (6):
- tsuA (thiosulfate transporter): involved in, IMP PMID:32923628
- cysP (thiosulfate/sulfate ABC transporter periplasmic binding protein CysP): acts upstream of or within, IMP PMID:2188959 | involved in, NAS PMID:7608089
- cysW (sulfate/thiosulfate ABC transporter inner membrane subunit CysW): involved in, NAS PMID:7608089
- cysA (sulfate/thiosulfate ABC transporter ATP binding subunit): involved in, NAS PMID:7608089
- sbp (sulfate/thiosulfate ABC transporter periplasmic binding protein Sbp): involved in, NAS PMID:7608089
- cysU (sulfate/thiosulfate ABC transporter inner membrane subunit CysU): involved in, NAS PMID:7608089

Complexes and other annotated entities (2):
- Sulfate/thiosulfate ABC transporter complex, cypP variant: involved in, NAS PMID:7608089
- Sulfate/thiosulfate ABC transporter complex, sbp variant: involved in, NAS PMID:7608089
